Organism: Homo sapiens
Source: miEAA, miRTarBase mature

microRNAs (16):
- hsa-miR-122b-3p
- hsa-miR-6778-3p
- hsa-miR-6756-3p
- hsa-miR-155-5p
- hsa-miR-149-5p
- hsa-miR-545-3p
- hsa-miR-24-3p
- hsa-miR-577
- hsa-miR-892b
- hsa-miR-124-3p
- hsa-miR-106b-3p
- hsa-miR-142-3p
- hsa-miR-3127-3p
- hsa-miR-4291
- hsa-miR-4284
- hsa-miR-21-3p

microRNA set: TWSG1
